G6PC3 (Homo sapiens): relations recorded in curated interaction databases

G6PC3 interacts with CAB39 (BioGRID) [PMID 33961781]; CCR9 (IntAct/BioGRID) [PMID 28298427]; CNKSR1 (BioGRID) [PMID 34187934]; CTBP1 (IntAct) [PMID 31041561]; GPR37 (IntAct/BioGRID) [PMID 28298427]; HTR2B (IntAct/BioGRID) [PMID 28298427]; KIR2DL4 (BioGRID) [PMID 33961781]; NHERF2 (BioGRID) [PMID 33961781]; NR2C2 (BioGRID) [PMID 30463901]; PCNA (IntAct) [PMID 26030842]; SCGB2A2 (BioGRID) [PMID 33961781]; SLC5A6 (BioGRID) [PMID 33961781]; TCEA1 (BioGRID) [PMID 33961781]; TRIM67 (BioGRID) [PMID 36215168]; ZRANB1 (BioGRID) [PMID 35944360].